# Acute Hepatitis

Organism: Mus musculus
Source: Rat Genome Database disease ontology annotations
Evidence codes: IDA direct assay; IEP expression pattern; IMP mutant phenotype; ISO sequence orthology

Inflammation of the liver with abrupt onset and lasting for less than 6 months.

Genes annotated directly (16):
- Fah (fumarylacetoacetate hydrolase): ISO from ClinVar PMID:11278491
- Vdr (vitamin D (1,25-dihydroxyvitamin D3) receptor): treatment, IEP PMID:20523341
- Rint1 (RAD50 interactor 1): ISO from ClinVar PMID:25741868
- Ace (angiotensin I converting enzyme): treatment, ISO PMID:31385307
- Trpv1 (transient receptor potential cation channel, subfamily V, member 1): treatment, IDA PMID:31217872
- Cd1d1 (CD1d1 antigen): ameliorates, IMP PMID:11970881
- Nthl1 (nth (endonuclease III)-like 1 (E.coli)): ISO PMID:20033472
- Il4 (interleukin 4): ISO PMID:9367542
- Il6 (interleukin 6): disease progression, IEP PMID:26569409
- Fasl (Fas ligand): ISO PMID:10950056; ISO PMID:11290807
- Arid1a (AT-rich interaction domain 1A): exacerbates, IMP PMID:26569409
- Tnf (tumor necrosis factor): disease progression, IEP PMID:26569409 | treatment, ISO PMID:15476865
- Mir223 (microRNA 223): treatment, IDA PMID:31585800
- Tsc2 (TSC complex subunit 2): ISO PMID:20033472
- Nos2 (nitric oxide synthase 2, inducible): ISO PMID:21913985
- Ccr5 (C-C motif chemokine receptor 5): disease progression, IMP PMID:16175603

Identifier: DOID:9006741
Parent terms: is a hepatitis
